GO Molecular Function Annotations 2025
Organism: Homo sapiens
Source: Harmonizome
curated annotations of genes with molecular functions

iron-responsive element binding: ACO1, IREB2
  Interacting selectively and non-covalently with the iron-responsive element, a regulatory sequence found in the 5'- and 3'-untranslated regions of mRNAs encoding many iron-binding proteins. (Gene Ontology, GO_0030350)
sterol sensor activity: SLC38A9
glutamate:sodium symporter activity: SLC1A1, SLC1A2, SLC1A3, SLC1A6, SLC1A7
  Catalysis of the transfer of a solute or solutes from one side of a membrane to the other according to the reaction: glutamate(out) + Na+(out) = glutamate(in) + Na+(in). (Gene Ontology, GO_0015501)
MutLbeta complex binding: MCM8, MCM9, MUTYH
  Interacting selectively and non-covalently with the mismatch repair complex MutLbeta. (Gene Ontology, GO_0032406)
troponin I binding: RCAN3, TNNI3, TNNT2, TNNT3
  Interacting selectively and non-covalently with troponin I, the inhibitory subunit of the troponin complex. (Gene Ontology, GO_0031013)
Delta14-sterol reductase activity: LBR, TM7SF2
  Catalysis of the reaction: NADP+ + 4,4-dimethyl-5-alpha-cholesta-8,24-dien-3-beta-ol = NADPH + H+ + 4,4-dimethyl-5-alpha-cholesta-8,14,24-trien-3-beta-ol. (Gene Ontology, GO_0050613)
methionine adenosyltransferase activity: MAT1A, MAT2A
  Catalysis of the reaction: ATP + L-methionine + H2O = phosphate + diphosphate + S-adenosyl-L-methionine. (Gene Ontology, GO_0004478)
phosphodiesterase decapping endonuclease activity: NUDT12, NUDT16, NUDT16L1
acireductone dioxygenase [iron(II)-requiring] activity: ADI1
  Catalysis of the reaction: 1,2-dihydroxy-5-(methylthio)pent-1-en-3-one + O(2) = 4-methylthio-2-oxobutanoate + formate + H(+). (Gene Ontology, GO_0010309)
glyoxylate reductase activity: GRHPR
heparan-alpha-glucosaminide N-acetyltransferase activity: HGSNAT
  Catalysis of the reaction: acetyl-CoA + heparan alpha-D-glucosaminide = CoA + heparan N-acetyl-alpha-D-glucosaminide. (Gene Ontology, GO_0015019)
interleukin-27 receptor activity: IL27RA, IL6ST
  Combining with interleukin-27 and transmitting the signal from one side of the membrane to the other to initiate a change in cell activity. (Gene Ontology, GO_0045509)
carboxylesterase activity: ALDH2, CES1, CES2, TNFAIP6
leukotriene receptor activity: CYSLTR1, CYSLTR2, LTB4R, LTB4R2
  Combining with a leukotriene to initiate a change in cell activity. Leukotrienes are pharmacologically active substances with a set of three conjugated double bonds; some contain a peptide group based on cysteine. (Gene Ontology, GO_0004974)
3-dehydrosphinganine reductase activity: KDSR
  Catalysis of the reaction: NADP(+) + sphinganine = 3-dehydrosphinganine + H(+) + NADPH. (Gene Ontology, GO_0047560)
hexose uniporter activity: SLC2A4
exogenous lipid antigen binding: CD1B, CD1C, CD1D, CD1E
  Interacting selectively and non-covalently with an exogenous lipid antigen (examples include microbial lipids and glycolipids). (Gene Ontology, GO_0030884)
NAD+-protein-C-terminal glycine ADP-ribosyltransferase activity: PARP9
GTP cyclohydrolase I activity: GCH1
  Catalysis of the reaction: GTP + H2O = formate + 7,8-dihydroneopterin 3'-triphosphate. (Gene Ontology, GO_0003934)
protein-glutaryllysine deglutarylase activity: SIRT5, SIRT7
vasoactive intestinal polypeptide receptor binding: ADCYAP1, CPAMD8
palmitoleyl hydrolase activity: NOTUM
beta-1 adrenergic receptor binding: LLGL1, MAGI2, RAPGEF2
  Interacting selectively and non-covalently with a beta-1 adrenergic receptor. (Gene Ontology, GO_0031697)
interleukin-12 receptor activity: IL12RB1
  Combining with interleukin-12 and transmitting the signal from one side of the membrane to the other to initiate a change in cell activity. (Gene Ontology, GO_0016517)
Rab GDP-dissociation inhibitor activity: GDI1, GDI2
  Prevents the dissociation of GDP from the small GTPase Rab, thereby preventing GTP from binding. (Gene Ontology, GO_0005093)
dUTP diphosphatase activity: DUT
  Catalysis of the reaction: dUTP + H2O = dUMP + diphosphate. (Gene Ontology, GO_0004170)
pristanoyl-CoA oxidase activity: ACOX3
  Catalysis of the reaction: pristanoyl-CoA + O2 = trans-2,3-dehydropristanoyl-CoA + hydrogen peroxide. (Gene Ontology, GO_0016402)
lanosterol synthase activity: LMBR1
  Catalysis of the reaction: (S)-2,3-epoxysqualene = lanosterol. This is a cyclization reaction that forms the sterol nucleus. (Gene Ontology, GO_0000250)
purine nucleotide binding: FAM114A2, PNKP, UCP1
  Interacting selectively and non-covalently with purine nucleotides, any compound consisting of a purine nucleoside esterified with (ortho)phosphate. (Gene Ontology, GO_0017076)
lipase binding: APOA5, APOB, FAF2, GPIHBP1, LRPAP1
  Interacting selectively and non-covalently with any lipase. (Gene Ontology, GO_0035473)
